Fibroblast, Spleen, Colorectal Cancer
Homo sapiens, CellMarker 2.0

Cell Ontology: CL:0000057
Papers: Single-cell transcriptome analysis reveals tumor immune microenvironment heterogenicity and granulocytes enrichment in colorectal cancer liver metastases. Cancer letters 2019 (PMID 31610266)
Tissue: Spleen
Condition: Colorectal Cancer

Marker genes (3):
- COL11A1 (collagen type XI alpha 1 chain): experiment (PMID 31610266)
- COL11A2 (collagen type XI alpha 2 chain): experiment (PMID 31610266)
- COL3A1 (collagen type III alpha 1 chain): experiment (PMID 31610266)
